# P02759 Pyridoxal 5 phosphate biosynthesis

Organism: Homo sapiens
Source: miEAA, miRWalk Pathways mature

microRNAs (10):
- hsa-miR-1-3p
- hsa-miR-125b-5p
- hsa-miR-1260b
- hsa-miR-155-5p
- hsa-miR-16-5p
- hsa-miR-18a-5p
- hsa-miR-26b-5p
- hsa-miR-30a-5p
- hsa-miR-342-3p
- hsa-miR-504-5p
